# short-chain fatty acyl-CoA dehydrogenase activity

Organism: Gallus gallus
Source: Gene Ontology annotations
Aspect: molecular function
Evidence codes: IEA electronic annotation

Catalysis of the reaction: a short-chain 2,3-saturated fatty acyl-CoA + H+ + oxidized [electron-transfer flavoprotein] = a short-chain (2E)-enoyl-CoA + reduced [electron-transfer flavoprotein]. A short-chain fatty acid has an aliphatic tail containing fewer than 6 carbons.

Genes annotated directly (3):
- ACADSB (acyl-CoA dehydrogenase, short/branched chain): enables, IEA
- ACADS (acyl-CoA dehydrogenase, C-2 to C-3 short chain): enables, IEA
- IVD (isovaleryl-CoA dehydrogenase): enables, IEA

Further genes annotated to more specific terms (1):
- ACAD8 (acyl-CoA dehydrogenase family member 8)

Identifier: GO:0016937
Synonyms: short-chain acyl CoA dehydrogenase; short-chain-acyl-CoA dehydrogenase activity
Parent terms: is a acyl-CoA dehydrogenase activity
Child terms with annotated genes: short-chain 2-methyl fatty acyl-CoA dehydrogenase activity (2); 3-methylbutanoyl-CoA dehydrogenase activity (1)
